Organism: Candida parapsilosis CDC317
Source: Gene Ontology annotations
Aspect: cellular component
Evidence codes: IEA electronic annotation

Genes annotated directly (3):
- CPAR2_204760 (uncharacterized protein): part of, IEA
- CPAR2_501415 (uncharacterized protein): part of, IEA
- TUB4: part of, IEA

GO term: gamma-tubulin ring complex
A complex of gamma tubulin and associated proteins thought to be formed by multimerization of gamma-tubulin small complexes. An example of this structure is found in Schizosaccharomyces pombe.
Identifier: GO:0000931
Synonyms: gamma-TuRC
Parent terms: is a gamma-tubulin complex
